GO term: positive regulation of morphogenesis of an epithelium
Species: Gallus gallus
Database: Gene Ontology annotations
Description: Any process that activates or increases the frequency, rate or extent of morphogenesis of an epithelium.
Identifier: GO:1905332
Synonyms: positive regulation of epithelium morphogenesis; up regulation of epithelium morphogenesis; up regulation of morphogenesis of an epithelium; up-regulation of epithelium morphogenesis; up-regulation of morphogenesis of an epithelium; upregulation of epithelium morphogenesis
Parent terms: is a positive regulation of developmental process; is a regulation of morphogenesis of an epithelium
Regulates: positively regulates morphogenesis of an epithelium
Child terms with annotated genes: positive regulation of branching involved in lung morphogenesis (1); renal vesicle induction (2); positive regulation of mesenchymal to epithelial transition involved in metanephros morphogenesis (2); positive regulation of branching involved in ureteric bud morphogenesis (12); positive regulation of otic vesicle morphogenesis (1); positive regulation of epithelial tube formation (6); positive regulation of blood vessel branching (2)
Aspect: biological process
Evidence codes: IEA electronic annotation

Genes annotated directly (2):
- GJA1 (gap junction protein alpha 1): involved in, IEA
- MMRN2 (multimerin 2): involved in, IEA

Further genes annotated to more specific terms (20):
- EGF (epidermal growth factor)
- AGTR2 (angiotensin II receptor type 2)
- SOX9 (SRY-box 9)
- PIK3CD (phosphatidylinositol-4,5-bisphosphate 3-kinase catalytic subunit delta)
- SOX8 (SRY-box 8)
- SIX5 (SIX homeobox 5)
- GATA3 (GATA binding protein 3)
- LHX1 (LIM homeobox 1)
- SMO (smoothened, frizzled class receptor)
- CTNNB1 (catenin beta 1)
- BMP4 (bone morphogenetic protein 4)
- GREM1 (gremlin 1, DAN family BMP antagonist)
- AGT (angiotensinogen)
- LGR4 (leucine rich repeat containing G protein-coupled receptor 4)
- LIF (leukemia inhibitory factor)
- NOG (noggin)
- ABL1 (ABL proto-oncogene 1, non-receptor tyrosine kinase)
- GDNF (glial cell derived neurotrophic factor)
- HOXB7 (homeobox B7)
- STOX1 (storkhead box 1)
